GO term: potassium ion import across plasma membrane
Species: Sus scrofa
Database: Gene Ontology annotations
Description: The directed movement of potassium ions from outside of a cell, across the plasma membrane and into the cytosol.
Identifier: GO:1990573
Parent terms: is a potassium ion transmembrane transport; is a inorganic cation import across plasma membrane
Aspect: biological process
Evidence codes: IBA biological aspect of ancestor; IDA direct assay; IEA electronic annotation

Genes annotated directly (3):
- ATP1B1 (ATPase Na+/K+ transporting subunit beta 1): involved in, IDA (occurs in kidney outer medulla cell; occurs in renal medulla) PMID:18075585; IDA PMID:18075585; IBA; IEA
- ATP1A1 (ATPase Na+/K+ transporting subunit alpha 1): involved in, IDA (occurs in kidney outer medulla cell; occurs in renal medulla) PMID:18075585; IDA PMID:18075585; IDA PMID:19542013; IEA; 1 more
- KCNJ1 (potassium inwardly rectifying channel subfamily J member 1): involved in, IEA; IBA

Genes annotated directly: involved in, IBA (18):
A0A287AXL4, ATP12A, ATP1A2, ATP1A3, ATP1A4, ATP1B3, ATP4A, ATP4B, KCNJ10, KCNJ12, KCNJ13, KCNJ14, KCNJ15, KCNJ16, KCNJ4, KCNJ6, KCNJ9, KCNK9

Genes annotated directly: involved in, IEA (6):
- KCNQ1 (potassium voltage-gated channel subfamily Q member 1)
- KCNE2 (potassium voltage-gated channel subfamily E regulatory subunit 2)
- SLC12A7 (solute carrier family 12 member 7)
- HCN4 (hyperpolarization activated cyclic nucleotide gated potassium channel 4)
- HCN2 (hyperpolarization activated cyclic nucleotide gated potassium and sodium channel 2)
- KCNH2 (potassium voltage-gated channel subfamily H member 2)

Genes annotated directly: involved in, IBA; IEA (6):
- ATP1B2 (ATPase Na+/K+ transporting subunit beta 2)
- KCNJ11 (potassium inwardly rectifying channel subfamily J member 11)
- KCNJ2 (potassium inwardly rectifying channel subfamily J member 2)
- KCNJ3 (potassium inwardly rectifying channel subfamily J member 3)
- KCNJ5 (potassium inwardly rectifying channel subfamily J member 5)
- KCNJ8 (potassium inwardly rectifying channel subfamily J member 8)

Complexes and other annotated entities (1):
- Sodium:potassium-exchanging ATPase complex, FXYD2 variant: involved in, IDA PMID:18075585
